Gene set: layer 3 of AOV cortex
Species: Mus musculus (genes given as human orthologs)
Database: Harmonizome dataset Allen Brain Atlas Adult Mouse Brain Tissue Gene Expression Profiles
Set type: tissue
Association: gene-tissue associations by differential expression of gene across tissues
Measurement: gene expression by in situ hybridization

High expression (601):
TRIM42, PDGFC, PDE6B, SLITRK4, PIBF1, CDK18, VCL, ROBO2, ARHGEF7, GMPR, TRIM55, YWHAE, DNAJB9, TMTC3, PTN, PTP4A1, GASK1B, OXTR, GPC2, VSTM2B, DCX, ABCC12, CDK4, XKR4, ME3,
EIF4A1, LRATD1, FOXRED2, BCL11A, ACP7, NECTIN1, AFG1L, TCHHL1, CRTAC1, SLC43A3, BUB1B, FJX1, ZNF407, NASP, NDST4, MYO15A, NGF, SLC22A1, VAMP2, MDGA2, CNGA1, HIVEP3, TENM4, MARS2, FAT3,
SNUPN, PCSK5, PEX11G, DMAC1, GPR142, CDC42SE1, MED11, CPNE8, B3GAT1, ALG10, C1QTNF4, SLA, SYT5, NEGR1, PDE4A, CTNNA3, RASAL2, ABCA13, EMID1, FOXG1, BRINP2, CDCA2, CLIC1, CENPE, CRNKL1,
TSC2, STK40, DGKZ, CRMP1, NTRK2, MPHOSPH9, CCN3, RAD17, SEMA3A, KCNA7, FBXO34, TTLL10, CCDC122, CYTIP, KCNIP3, PUM1, BRICD5, MN1, CASK, ST3GAL1, EID2B, POLD3, PAPSS2, ACTL7A, OR10C1,
FBLN2, FOSL2, FHL2, CHIC2, TSHR, LCA5L, EZH2, TNFRSF10A, JPT1, PID1, GTPBP2, B4GALT2, ARNT2, CDH10, RBPJL, H2AC25, CIMAP2, MCM3AP, RTN4, SLC35F4, CARF, TEX35, GATC, INTS10, SPRED3,
TPX2, CACNG8, RNF133, LMNB1, ZNF287, PTGES, NPHP1, GOLGA4, UBE2W, CCK, CHD9, CAPS2, SRSF9, NMT2, LAS1L, NFIA, PRSS12, ATP2B3, SORCS2, NAV1, THBS4, HACE1, JAKMIP2, NFYA, OSR2,
COL6A1, SPEG, LDLRAD4, CORT, PCDHA9, PIP4K2C, KLHL14, TIMP2, PTP4A3, COQ10B, SNX18, TOP2A, E2F7, PGAP1, SYT6, SYNJ2, TEX46, CNIH2, TBX20, CELSR2, PBX3, HS3ST2, PPP1R21, CCND2, SOX11,
ABCD1, INHBA, PRIM1, C11orf52, ZBTB43, GSE1, HOMER2, NEU2, SORCS3, BLOC1S3, YDJC, CNPY1, NELL2, NEIL1, UMPS, SPATA13, LMCD1, SOX4, ZFYVE1, MEF2D, CRISP1, SLC26A5, STMN1, CAP1, KDM6B,
SLC9A9, CACNA1D, PLIN1, RNF223, ZNRF2, SLC1A1, TMTC2, RNF216, RASGEF1B, FAM234B, PARP3, TMA7, MAP3K10, FAM163B, PCDHA5, SLC60A1, ZBTB40, PRKCA, WASF1, HK3, C5orf46, TBX6, LUC7L3, OC90, GPANK1,
TCEANC, CACNA2D1, NIPAL2, MELK, TRIM35, LIPH, GADD45G, ARF1, GRIA2, EYA3, DPY19L1, VWC2L, MED14, PCDHA4, NRL, ARSB, DACT1, EXOC7, HS3ST1, PTPRJ, TRIM6, OR10S1, MCU, HSPA4, FBXO22,
GRPEL2, MSL3, FGF4, POLK, RASA2, CENPB, INSYN1, LRR1, TRIM40, GNA14, SLFN5, SPATA2L, KDM5B, PRSS23, FRY, SNCA, PAN3, TEPSIN, H2BC17, SP8, CCDC171, GRIA3, CNR1, GARIN5B, HNF1A,
UBA7, SLC17A5, ADNP, GNG4, IGSF21, ART5, SEPHS1, C1orf52, ETFBKMT, MED13L, HCRTR2, CASP3, NAA25, GRIK3, CIDEA, PLPPR5, NHP2, IMP4, HERC4, UBN1, SPATA16, ADSS2, FAM217B, ZMYND11, LRRTM4,
MSX2, CTBS, CIMAP1C, ALOX15, OVOS2P, CEP89, RCVRN, ZSCAN12, DCUN1D4, AP3S1, LTBR, CD40LG, WNT7B, ZBTB34, ZMYM2, NDST3, TMEM151A, TAF12, SRR, FAM111A, TOP2B, ARX, PRSS27, SLC35F1, SLPI,
RWDD4, H1-3, FAM171A1, ABT1, BRME1, MS4A1, CNTN5, CIC, KHDRBS1, PLK2, INTS14, PTGS1, CCN1, ISM1, NFKBID, LIPT1, PLEKHA1, OCIAD2, IRAG2, TMEM131L, PPFIBP1, AKAP6, PTPRS, KCNB2, CHRNA2,
G2E3, HES1, CCDC57, NXPH2, PER1, ACTR5, SIM2, INCA1, SEMA4B, OR1L6, PCNP, IL1RN, FGF8, PTPRN, DSCAML1, ATP8A1, CAMK1, ADRA1A, ATP2B4, DUSP6, DNAJB5, DLGAP4, SPATA22, KANK3, ANKK1,
GSTM3, DNMBP, CACNA1E, AIMP1, ZEB2, GP1BB, STEAP3, KIF20A, WDR27, PRAP1, NUP107, PCDHA3, PNRC1, NDNF, ADAM20, RFTN1, GCNT1, PMEPA1, KIFBP, ERICH6, GPR141, HNMT, MGAT4C, NMB, IDH3A,
IRF4, PRKCG, CACNG3, LETM2, AHRR, SPESP1, MTFP1, CPLX3, IRF2BPL, DAB1, TRIM50, CSTF2T, HMGXB4, RAP2B, TCTN3, PROM1, FAM50A, SNTG2, SLC12A1, FOSB, OR8D4, GXYLT2, PALM3, BTG2, H2BC4,
CPB2, UBQLN4, TLL2, DIO2, MAS1, BRK1, ARSA, ZDHHC24, RGS14, ADAM21, PRKCE, RASSF10, FBXL6, EFCAB6, NTM, C19orf67, MS4A2, PPP3CB, MMP7, PTPN2, THOP1, SMARCAD1, NVL, CCDC80, OPCML,
ANKEF1, VIPR2, TRIP6, PTGR1, KDELR1, SLC11A1, PHF2, TMEM231, KLK7, LGR6, TXK, ADAMTS18, HOXC8, CHST9, NEUROG3, PHF6, C2orf69, SLC22A23, CLEC12B, ZFP64, LSM10, DLGAP1, SHCBP1, SIDT1, POU3F4,
CCDC32, IL15RA, GPR152, CRY1, ADAM18, POLR3B, NETO1, SPMIP5, SUFU, HNRNPAB, EDAR, TLK1, XPO5, RNASEL, ENTPD2, FBXW7, TADA3, CCNA2, NR2F1, CARNMT1, CHD1L, LRIF1, ADGRL1, ZNF592, CCDC88A,
USP2, ASH1L, ACR, TMEM139, MMP1, GMDS, NAB1, NAA15, CLCF1, MIDN, ADAMDEC1, TRPC4, C11orf96, TFPI2, CPD, CEMIP2, AP2S1, ASIC5, SEBOX, KIF26A, ASXL3, YBX1, BCL6B, PSRC1, TPR,
SCHIP1, KLK9, ITPRIPL1, FZD3, BPIFB6, SACK1B, TRIM9, KRT24, WDR4, SYN1, SYNGAP1, ZFYVE21, PCP4, CACNA1S, NOL4L, FAM47A, ARL13B, DLG3, ABHD12, NR4A1, EOMES, HBP1, ZNF496, PLEKHA2, C11orf58,
RIMS4, TSPAN31, ACOT9, CA11, PDE4DIP, DUSP7, LOC646862, RAB40B, ISG20L2, RFC2, DAPK2, RAB11B, MS4A3, POLR2F, CCDC185, NUP160, CRLS1, SNRPB2, ZNF365, ITGAV, SH3BP4, OR10V1, NBEA, SART1, GREM2,
PEX5, RDH14, CSN3, OR4D6, TXNDC16, MGME1, KCNH7, AKAP1, SIX2, FOS, NPHS1, AGBL3, MMP17, SHC4, SH3GLB2, FUT2, CHST6, ZNF276, LIMK1, ADAMTS5, DLC1, SH3RF1, SYT17, ADAMTS1, KCNK4,
COQ8A

Low expression (563):
DUSP13B, CCDC68, TMEM95, ZNF35, GLP1R, IL2RA, HOXD8, C4orf50, DOCK11, PARP4, LOX, BPIFC, PALS1, CDK1, AS3MT, TSHZ2, FSIP1, CRYGS, TMEM45B, ERCC6L, PRODH2, SUOX, FBXW8, C5AR1, MCUR1,
IGFALS, IL1R1, LTF, COA4, STAP2, KCNMB2, CCND3, OR9Q1, PCNX3, LMF1, FBLN1, NOP53, ABHD15, SMO, SNX27, CYSLTR1, LAT, RNASEH1, SPATA4, INO80D, ADPGK, NCR1, CUBN, NHS, TBC1D7,
IL17F, EMB, OR13D1, LMNTD2, CD83, FLNB, GSDMD, RHBDD1, ADAMTSL4, AGMAT, AXDND1, RPUSD4, ALDOC, LETMD1, RCAN3, MORN2, COL1A1, TXLNG, RGN, HOXB2, KLHL42, HSPA4L, TNFSF14, DBP, RAB38,
STYK1, CFAP74, POU2AF3, ENPP5, SRSF11, CPTP, SPTA1, NME4, NXN, DBX1, A1BG, TYW5, CTSC, PRR23A, FMO4, BMP15, IL7R, MPP4, PLAAT3, CASQ1, CABLES1, PLIN5, ZNF665, WHRN, SMPDL3B,
TRAF2, CCL4, C12orf71, OR51S1, OCSTAMP, LY6G5B, SNX31, L3MBTL3, PRKAA1, EPHB4, PRELP, PYGM, CYP4A22, GPR87, ZNF175, GSTO2, MRAP2, CIB2, RGCC, LRPPRC, RNF213, SLC39A8, SPO11, LRFN5, ATL3,
MLXIPL, PAPPA2, ATP4A, TIMM17B, SNAP29, NAPSA, BBS2, AKR1B1, SRPRA, VSIG8, RHOD, SCO1, PPARG, LAPTM4A, ORC3, GRIN2D, IRAG1, SLC1A6, TREML1, PEX16, VAT1L, SPATC1, TMEM154, SLAMF6, PAGR1,
PKD2L1, DYDC2, LOC100130301, AEBP1, CCDC92, SSC4D, PSTK, ZNF559-ZNF177, PHF7, CSTA, HCRTR1, TRIM28, UMODL1, SHH, GPR108, ACE, ZNF334, PRR5, SLC41A3, COL5A3, SERINC4, MPHOSPH6, KPTN, ITPRID1, XIRP1,
APEH, STK35, PCDHA2, GJB6, PPWD1, LGALS2, OR4M1, COL4A5, SRXN1, TIMM8B, KCNJ16, TAAR2, TINAGL1, JHY, CD46, ITIH2, OCM, ZNHIT6, MRPL35, DGKQ, SLC15A5, GPLD1, FBXO36, GABRQ, GOLPH3L,
TRMT112, MICB, AVPR2, C11orf65, MRPL9, FUNDC1, ASB2, MAEA, RPRD2, RCL1, PCDHGB7, CEP72, FRAT2, RNF115, NEK4, TMED6, TMEM208, HES7, STIL, MMP8, SDSL, METTL21C, GSC2, GJD4, FBXL18,
OVGP1, SEMA3B, FGGY, IFT122, MAGEE2, ADAMTS3, LIN9, HOXC9, E2F2, SPEM1, PUDP, GGCT, SNX14, GCKR, PPOX, ETFRF1, CENPU, SRGAP1, NUAK2, DDO, WFDC9, AKR7A2, NODAL, MIPOL1, GGACT,
MEGF11, PRR32, ARHGAP9, BLMH, GRSF1, ETS1, RECQL5, SLC13A3, SPOPL, TAF13, SLC38A12, SLC7A13, WNT9A, CWC22, PAQR3, CD109, PGM3, MGAT3, DPY19L4, PYGB, TSC22D4, FLYWCH2, VMO1, FBXL17, CGNL1,
M6PR, TMEM232, F10, CTSK, SPINK8, IL6ST, TTC21A, SMG6, CD207, ARID5B, LRRCC1, RASSF6, AP5S1, ZFYVE26, KXD1, TIE1, USPL1, RNF19B, TRIM29, PEPD, IFNG, CD55, STAT5A, MBLAC2, TNS2,
GLDN, SAMD4A, INTS3, C12orf57, GALE, KCP, KDM2A, SPMAP2L, FOXL1, TCF20, CFAP157, TRIM26, CYB5R2, ATP1A4, MRPL17, CASKIN1, IRX1, MPI, UGT1A4, IMPG1, SLC43A1, WNT16, CEACAM1, TSLIG1, PTPRCAP,
GRK2, UBA2, RAP1GAP, PCDHGA3, BOD1L1, LRG1, FASN, MRPL47, BLOC1S5, ZNF521, NDUFS8, NRN1L, IDO1, PFKFB1, NDUFA6, KHSRP, STK3, FGF20, ADGRL2, LRAT, PDC, UCP3, NGB, ST8SIA4, MTARC1,
MRPS34, ITGA8, SLC35E4, TSPAN6, FAM161B, ANKRD9, MAFG, IQCF5, SLC5A9, LMTK3, NDUFV2, PIR, FOLR1, ZFP37, LY75, YIF1A, SMTNL2, CLCN5, SEPTIN3, ALDH2, RRAGB, USP36, CBR1, CD86, ATP9B,
NLRP12, GLB1L3, LRRC39, RBPMS2, MTBP, PHAF1, ASTL, EFEMP2, SGCG, RXYLT1, CYP24A1, TNFRSF1A, CAPRIN1, ZFHX3, HDHD3, SLC39A9, TAS2R42, TMEM106A, UCP2, SERPING1, NINL, ITGB3BP, MCM8, HMX3, PCBD1,
ITIH5, BMP5, RPGRIP1, OSR1, SLC25A33, MINPP1, LAMTOR2, KCNE2, TMPRSS11E, ZNF566, CARMIL3, ACTN2, SCN9A, NMU, GFRAL, PHOX2B, PRSS42P, CMTM3, DCAF4, ADH1C, DCXR, NIM1K, CHLSN, GRTP1, LGALS3,
HPN, BLOC1S1, IL2RG, MCC, PICALM, CFL2, PARD3, CIAO1, STX18, JAG1, RERE, WFDC8, IK, SLC23A1, CCDC61, POMGNT2, HSPB7, POGLUT1, FOXB1, S100A3, NDUFB2, LCTL, SPAG6, CCDC54, COPS9,
WWP2, SERPIND1, LRRC18, SIL1, MYOF, TIMM22, MMP23B, KIF9, F2R, GRK1, KANK2, KRT27, HOXC4, ECI2, RDM1, PIWIL4, MAD2L1BP, ELAVL1, MRPL43, TYRP1, TESPA1, CLIC6, PPM1B, NUDT17, NDN,
ITK, KCNA2, CLEC4F, ABL1, TAP1, NT5M, CCR1, GNPAT, TMCO1, EMC10, ABTB1, GSC, RPL26, TAFAZZIN, KLF7, AGA, COQ6, ATP13A2, POLM, LRRC69, MAD1L1, COQ3, DPEP3, CFAP97, CARD19,
UNC13D, PSMB7, NXT2, AIFM3, PHF1, DVL1, ZNF519, OR1S1, DNAH1, NAT2, RGS17, PLCB4, BATF3, NOTCH4, FAM120B, WRN, RHOJ, GHSR, MS4A5, RHBDF1, PRPS2, SHOX2, CREBRF, EPPIN-WFDC6, B3GALT4,
DRG2, TSPYL4, G6PC3, SPINT2, HDAC1, SDR9C7, COBLL1, OR5A1, OR5I1, LPXN, UROS, B3GALT5, FANCC, GZMK, ANKRD22, CEP15, MED12L, NDST2, RPP40, DRAM2, MASTL, SHARPIN, TP53RK, TFDP2, CFAP206,
AAMDC, SYDE1, PIGP, TRAPPC4, KRT8, ETNPPL, CHCHD4, HSPD1, AARD, NOVA1, RNF20, DMC1, TKFC
